# positive regulation of Schwann cell migration

Organism: Rattus norvegicus
Source: Gene Ontology annotations
Aspect: biological process
Evidence codes: IDA direct assay; IMP mutant phenotype

Any process that activates or increases the frequency, rate or extent of Schwann cell migration.

Genes annotated directly (8):
- Fubp1 (far upstream element binding protein 1): involved in, IMP PMID:23939805
- Ptprz1 (protein tyrosine phosphatase, receptor type Z1): involved in, IMP PMID:11520897
- Lrp1 (LDL receptor related protein 1): involved in, IMP PMID:20197276
- Grin1 (glutamate ionotropic receptor NMDA type subunit 1): involved in, IMP PMID:26656067
- Mir221 (microRNA 221): involved in, IDA (part of axon regeneration) PMID:22393241; IMP PMID:22393241
- Fgf9 (fibroblast growth factor 9): involved in, IMP PMID:22917588
- Ntm (neurotrimin): involved in, IMP PMID:22917588
- Mir222 (microRNA 222): involved in, IDA (part of axon regeneration) PMID:22393241; IMP PMID:22393241

Further genes annotated to more specific terms (1):
Tiam1

Identifier: GO:1900149
Synonyms: up regulation of Schwann cell migration; up-regulation of Schwann cell migration; upregulation of Schwann cell migration
Parent terms: is a regulation of Schwann cell migration; is a positive regulation of glial cell migration
Regulates: positively regulates Schwann cell migration
Child terms with annotated genes: positive regulation of Schwann cell chemotaxis (1)
